# Microscopic polyangiitis

Organism: Homo sapiens
Source: Enrichr library Rare Diseases AutoRIF Gene Lists
Set type: genes associated with a disease
Resource: https://amp.pharm.mssm.edu/geneshot/

Genes (208):
ACR, AGA, AKAP7, ALB, APCS, ARHGAP18, AUH, BAD, BCR, BPI, C3, C5, CA2, CAD, CALCA, CAST, CCL2, CCR1, CCR3, CCR4, CCR5, CCR6, CCR7, CCS, CD14,
CD163, CD177, CD19, CD22, CD226, CD28, CD34, CD36, CD4, CD68, CD69, CD80, CD86, CD93, CDA, CEACAM5, CEBPA, CERK, CGN, CIC, CLC, COL9A2, CRP, CTLA4, CTSG,
CX3CL1, CX3CR1, CXCL8, DBT, DEFA1, DEFA3, DEFA4, DR1, EGFR, EPCAM, ETS1, FCGR2A, FCGR2B, FCGR3A, FCGR3B, FCN1, FEV, FGG, FH, FOXP3, GAL, GAN, GCA, GHSR, GPI,
GRN, HBD, HDAC5, HERC5, HIRA, HLA-B, HLA-C, HLA-DPB1, HLA-DQB1, HLA-DRB1, HLA-DRB4, HMGB1, HP, HSD17B8, ICAM1, IFIT1, IFIT5, IL10, IL13, IL17A, IL17C, IL18, IL1RN, IL21, IL27,
IL2RA, IL33, IL33R, IL5, IL6, IRF5, IRF7, ITCH, ITGB2, ITPA, IVL, KIR2DL1, KIR2DS3, KIR3DL1, KIR3DS1, KIT, KL, KY, LAMP2, LCN2, LEPR, LILRA1, LILRA2, MAL, MARCO,
MBP, MEFV, MIB1, MIF, MKI67, MOS, MOSPD2, MPO, MPZ, MS4A1, MS4A4A, MSN, MTR, NGF, NMS, NONO, NUDT15, OASL, PAH, PALM, PDC, PDIA3, PKD2, PLAUR, PLSCR1,
PML, POLDIP3, POLE, PRTN3, PSMB9, PTMS, PTPN22, PTS, PTX3, RAG1, RAG2, RAN, REN, RHO, RING1, RTF1, RXRB, S100A8, SEMA6A, SERPINA1, SLA, SNRNP35, SNRPF, SNRPN, SP1,
SP2, SPI1, SPIB, SPP1, SRM, SSB, STAT4, TAT, TG, TGFB1, TIMP1, TKT, TLE5, TLR10, TLR2, TLR3, TLR4, TLR6, TLR7, TLR9, TMPRSS3, TNC, TNF, TNFSF13, TNFSF13B,
TNFSF15, TNN, TPM3, TPMT, TRAF6, UBC, VIP, VWF
